# adherens junction organization

Organism: Homo sapiens
Source: Gene Ontology annotations
Aspect: biological process
Evidence codes: IBA biological aspect of ancestor; IDA direct assay; IEA electronic annotation; IMP mutant phenotype; TAS traceable author statement

A process that is carried out at the cellular level which results in the assembly, arrangement of constituent parts, or disassembly of an adherens junction. An adherens junction is a cell-cell junction composed of the epithelial cadherin-catenin complex at which the cytoplasmic face of the plasma membrane is attached to actin filaments.

Genes annotated directly (6):
- CDH1 (cadherin 1): involved in, IMP (occurs in epithelial cell; occurs in adherens junction) PMID:21724833; IBA
- CDH5 (cadherin 5): involved in, IDA (occurs in endothelial cell of umbilical vein) PMID:26598555; IBA
- CSK (C-terminal Src kinase): involved in, IBA; IEA
- FLOT1 (flotillin 1): involved in, IMP PMID:24046456
- JAK1 (Janus kinase 1): involved in, TAS
- JAK2 (Janus kinase 2): involved in, TAS

Genes annotated directly: involved in, IEA (4):
- ADAM10 (ADAM metallopeptidase domain 10)
- EFNB2 (ephrin B2)
- EPHA4 (EPH receptor A4)
- PLEC (plectin)

Genes annotated directly: involved in, IBA (20):
CDH10 CDH11 CDH12 CDH13 CDH15 CDH17 CDH18 CDH19 CDH2 CDH20 CDH22 CDH24 CDH26 CDH3 CDH4 CDH6 CDH7 CDH8 CDH9 CDHR3

Further genes annotated to more specific terms (22):
ABI2, ACTB, AFDN, CAMSAP3, CTNNB1, DSG3, FER, FERMT2, HIPK1, INAVA, JAM3, KIFC3, MTSS1, PAK2, PIP5K1C, PLEKHA7, RAMP2, SMAD7, TBCD, TJP1, VCL, ZNF703

Identifier: GO:0034332
Synonyms: adherens junction organisation
Parent terms: is a cell-cell junction organization
Child terms with annotated genes: adherens junction assembly (14); adherens junction maintenance (8); adherens junction disassembly (1)
